DrugBank Drug Targets
Organism: Homo sapiens
Source: Harmonizome
Sets of proteins targeted by drugs by manual literature curation

S-PALMITOYL-L-CYSTEINE: TRAPPC1, TRAPPC3, TRAPPC4, TRAPPC5, TRAPPC6A, TRAPPC6B
  A palmitoyl-L-cysteine in which the palmitoyl group is attached to the sulfur via a thioester linkage. (Chemical Entities of Biological Interest Ontology, CHEBI_22065)
Methoxamine: ADRA1A, ADRA1B, ADRA1D
AS-3201: AKR1B1
TD-5108: HTR4
Dicoumarol: CRYZ, CYP2C9, NQO1, VKORC1
  A hydroxycoumarin that is methane in which two hydrogens have each been substituted by a 4-hydroxycoumarin-3-yl group. (Chemical Entities of Biological Interest Ontology, CHEBI_4513)
Bezafibrate: CYP1A1, PPARA, PPARD, PPARG, SLCO1B1
Huperzine B: ACHE
Dolutegravir: CYP3A4, CYP3A43, CYP3A5, CYP3A7, POU2F2, UGT1A1
  A monocarboxylic acid amide obtained by formal condensation of the carboxy group of (4R,12aS)-7-hydroxy-4-methyl-6,8-dioxo-3,4,6,8,12,12a-hexahydro-2H-pyrido[1',2':4,5]pyrazino[2,1-b][1,3]oxazine-9-carboxylic acid with the amino group of 2,4-difluorobenzylamine. Used (as its sodium salt) for treatment of HIV-1. (Chemical Entities of Biological Interest Ontology, CHEBI_76010)
KRP-104: DPP4
Deferiprone: UGT1A6
N-[(4-methoxyphenyl)sulfonyl]-D-alanine: MMP12
7-Nitroindazole-2-Carboxamidine: NOS3
Amprenavir: ABCC1, CYP2B6, CYP2C19, CYP2C8, CYP3A5
P-Nitrophenol: AMY2B, SULT1A1
4-Guanidinobenzoic Acid: CFB
  Benzoic acid substituted at the para position by a guanidino group. (Chemical Entities of Biological Interest Ontology, CHEBI_125204)
2-(methylsulfanyl)-5-(thiophen-2-ylmethyl)-1H-imidazol-4-ol: CHEK1
Alteplase: FGA, PLAUR, PLG, SERPINE1
8-(2,5-Dimethoxy-Benzyl)-2-Fluoro-9-Pent-9h-Purin-6-Ylamine: HSP90AA1
RI 624: NGF
Piperazine: CYP2D6, GABRB3
  An azacycloalkane that consists of a six-membered ring containing two nitrogen atoms at opposite positions. (Chemical Entities of Biological Interest Ontology, CHEBI_28568)
Oxymetazoline: ADRA1A, ADRA1B, ADRA1D, ADRA2A, ADRA2B, ADRA2C
Temocapril: ACE, SLC15A1, SLCO1A2
Rimexolone: NR3C1, SERPINA6
Lucanthone: APEX1, TOP1, TOP2A
  A thioxanthen-9-one compound having a methyl substituent at the 1-position and a 2-[(diethylamino)ethyl]amino substituent at the 4-position. Formerly used for the treatment of schistosomiasis. It is a prodrug, being metabolised to hycanthone. (Chemical Entities of Biological Interest Ontology, CHEBI_51052)
Fidarestat: AKR1B1
Compound 18: ESR1
(4Z)-2,8:7,12:11,15:14,18:17,22-PENTAANHYDRO-4,5,6,9,10,13,19,20,21-NONADEOXY-D-ARABINO-D-ALLO-D-ALLO-DOCOSA-4,9,20-TRIENITOL: IGKC
Naphazoline: ADRA1A, ADRA2A
Azacitidine: CDA, DNMT1
Bleomycin: BLMH, LIG1, LIG3
  A glycopeptide antibiotic produced by the bacterium Streptomyces verticillus. The term, 'bleomycin' refers to a family of structurally related compounds. When used as an anti-cancer agent, the chemotherapeutical forms are primarily bleomycin A2 and B2. (Chemical Entities of Biological Interest Ontology, CHEBI_22907)
